# potassium ion transport (GO:0006813)

Organism: Caenorhabditis elegans
Source: WormEnrichr library GO Biological Process AutoRIF
Set type: genes linked to the term through PubMed papers that mention both

Genes (27):
inx-19, abts-1, slo-1, cav-2, rab-3, kcc-2, shl-1, ncs-7, unc-68, exp-1, unc-1, unc-103, lgc-55, slo-2, cav-1, egl-19, unc-8, bkip-1, kqt-3, ncs-5, shk-1, exp-2, unc-24, ncs-4, egl-8,
stl-1, unc-2
